# Hypoplastic pubic bone

Organism: Homo sapiens
Source: DisGeNET, all sources
Class: Finding

Score 0.1 to 0.3 (10):
- COL2A1 (collagen type II alpha 1 chain)
- COL11A2 (collagen type XI alpha 2 chain)
- INPPL1 (inositol polyphosphate phosphatase like 1)
- MATN3 (matrilin 3)
- TBX15 (T-box transcription factor 15)
- CUL7 (cullin 7)
- OBSL1 (obscurin like cytoskeletal adaptor 1)
- SETBP1 (SET binding protein 1)
- INTU (inturned planar cell polarity protein)
- CCDC8 (coiled-coil domain containing 8 subunit of 3M complex)

UMLS: C1865030
